Phenotype: abnormal righting response
Species: Mus musculus
Database: Mouse Genome Informatics, Mammalian Phenotype annotations of single-gene genotypes
Description: altered ability or changed amount of time needed to recover from an unnatural position to a normal position and/or to resist any force acting to place an organism into a false position
Identifier: MP:0002862
Synonyms: altered righting response
Parent terms: is a abnormal motor coordination/balance; is a abnormal postural reflex
Child terms with annotated genes: impaired righting response (189); improved righting response (6)

Genes whose perturbation gives this phenotype (18):
- Aadat (aminoadipate aminotransferase): Aadat<tm1Tag>/Aadat<tm1Tag> PMID:15282294
- Adnp (activity-dependent neuroprotective protein): Adnp<em1Goz>/Adnp<+> PMID:34865853
- Clcn1 (chloride channel, voltage-sensitive 1): Clcn1<adr-mto>/Clcn1<adr-mto>
- Efnb3 (ephrin B3): Efnb3<m1Btlr>/Efnb3<m1Btlr>
- Eml1 (echinoderm microtubule associated protein like 1): Eml1<heco>/Eml1<heco> PMID:18562329
- Foxp2 (forkhead box P2): Foxp2<N549K>/Foxp2<N549K> PMID:18328704; Foxp2<R552H>/Foxp2<R552H> PMID:18328704; Foxp2<S321X>/Foxp2<S321X> PMID:18328704
- Gabrb3 (GABRB3, gamma-aminobutyric acid type A receptor subunit beta 3): Gabrb3<tm1Uru>/Gabrb3<tm1Uru> PMID:12475885
- Glra1 (glycine receptor, alpha 1 subunit): Glra1<tm1.1Geh>/Glra1<tm1.1Geh>; Glra1<tm2.1Geh>/Glra1<tm2.1Geh>
- Lmx1a (LIM homeobox transcription factor 1 alpha): Lmx1a<dr-J>/Lmx1a<dr-J>
- Nlgn3 (neuroligin 3): Nlgn3<tm1.1Htz>/Y PMID:19360662; Nlgn3<tm1.1Htz>/Nlgn3<tm1.1Htz> PMID:19360662
- Nox3 (NADPH oxidase 3): Nox3<het>/Nox3<het> PMID:10491954
- Npy1r (neuropeptide Y receptor Y1): Npy1r<tm1Pern>/Npy1r<tm1Pern> PMID:11579129
- Npy2r (neuropeptide Y receptor Y2): Npy2r<tm1Pern>/Npy2r<tm1Pern> PMID:11579129
- Ntn1 (netrin 1): Ntn1<Gt(ST629)Byg>/Ntn1<Gt(ST629)Byg> PMID:8978605
- Shank3 (SH3 and multiple ankyrin repeat domains 3): Shank3<tm2.1Bux>/Shank3<tm2.1Bux> PMID:30302388
- stu (stumbler): stu/stu PMID:7470926
- Tlr3 (toll-like receptor 3): Tlr3<tm1Flv>/Tlr3<tm1Flv> PMID:18032677
- Trpv1 (transient receptor potential cation channel, subfamily V, member 1): Trpv1<tm1Jul>/Trpv1<tm1Jul> PMID:19705551

Further genes annotated to more specific terms (188):
Pfdn6, Taok3, Hnrnpu, Agbl1, Six1, Myo5a, Gch1, Postn, Tpk1, Scn10a, Grm7, Fastkd5, Ucp2, Prepl, Ltn1, Ipp, Wfs1, myol, Svop, Selenop, Usp46, Hapln1, Nek11, Scn1a, Pcdhg,
fsq, Napa, Utp4, Otop1, Gabrg2, Atp1b2, Rnf217, Atp2b1, Gnas, Tubb4a, Matr3, Sox2, Slc8b1, Myo7a, Suco, Ano8, Ush1c, Nptn, Zfp827, Kcnj10, Sod2, Foxa2, Dst, Chd7, Slc6a5,
Atp2a2, Yeats2, Fgf7, Ccl2, Bsn, Abcd3, Jup, Abcg8, Tnnc1, Vamp1, Kcnj6, mix, Pmp22, Igsf11, Grm1, Grin1, 2310039L15Rik, Gramd2b, Rxylt1, Cacna1a, Hexb, Epha10, Cdh23, Galc, Gnb1,
Otog, Cacnb4, Ache, Vegfb, Maoa, Tpo, Lgi4, hml, Alg2, Sall3, Slc60a2b, Afg3l2, Ndufs4, Gy, Shank2, Kcne1, Cacng2, En2, Eef1b2, Tent5a, hpc, Klf7, Atp6v0a1, Inhbb, Ccl3,
Rnd3, Prss2, Hsd17b1, Hipk4, Bdnf, Srbd1, Avp, Slc24a5, Trf, gand, Nt5dc2, Slc30a4, Gipr, Kmt2d, Prpf6, Eps8, Dnajc5, Gena313, Atp2b2, Gcdh, Rnf25, Arf2, Polr1c, Cyba, Atcay,
Cfl2, Glrb, Stat1, Zfp706, Plod2, Fgf3, Mcoln3, Pkp4, Idh3b, Pcdh15, Eefsec, Cul3, Ighmbp2, Cimap1d, Chn1, Faah, Ppfia4, Nr2f1, Hecw1, Ky, ti, Lepr, Ydjc, Rora, Mmaa,
Noxo1, Vegfa, Reln, Trib2, Wars1, AU040320, Serpinb5, Grid2, Spag17, Nr4a2, Bmal1, Catsperz, Phkb, Mcub, Bace1, Scx, Inpp4a, Pcnx4, Pou4f1, Ntrk2, Prrt2, Eogt, Gnao1, Zic4, Zic1,
Fbxo10, Del(7Ube3a-Snrpn)1Alb, Ca3, Zfp689, tip, Whrn, Epgn, Lpgat1, Mdk, Samm50, Itpr1, Dab1, Kcnq1
